# ZNF260 (zinc finger protein 260)

Organism: Homo sapiens
Source: ChEA3 tissue library, lymphatic
Content: genes co-expressed with the factor in samples of this tissue

Co-expressed genes (300):
ZNF28, MED1, ZNF253, ZNF737, ICE2, ANKRD17, SECISBP2L, ZNF678, UBE3A, ZNF585A, CRNKL1, TRIM44, ZSCAN12, THNSL1, ZNF510, ZNF644, RNF169, CHML, ZMYM4, ZNF254, TRIP11, ZNF790, ESCO1, ZNF730, ZNF559-ZNF177,
ZNF626, FXR1, KRR1, ZNF329, REST, RANBP2, ARFGEF1, PBRM1, AGGF1, ZNF43, ZNF148, ZNF141, PIK3C3, ZNF623, POLK, BICD1, CSNK1G3, ZNF525, ZNF175, ZNF674, ZNF714, ERBIN, ICE1, DMXL1, CHD6,
DCAF17, CEP170, TULP4, MLLT10, KIAA1143, BPTF, MGA, UTP23, APPL1, ZNF566, TRIM5, STAG1, ZNF37A, SLX4IP, LARS1, CPSF2, ZNF286A, TLK2, MLH3, CTD-2245F17.3, SANBR, CEP97, MTREX, ZNF441, ZNF610,
ZNF33A, ZNF184, ZNF880, ZNF85, NSD1, BDP1, FAM47E, SRFBP1, ATRX, VPS35, ADAM17, ZNF776, STRBP, ATMIN, CSNK2A1, TMOD3, SMARCC1, FAM234B, ZNF285, CBR4, STAM2, CDC40, ZNF480, NRAS, AP3B1,
DDX6, HOMEZ, NEK4, CMTR2, SHOC2, BOD1L1, ST7L, ZFP62, ZNF268, BRAP, INTS2, XRCC2, GDI2, CD2AP, SCAF11, ZNF146, ZNF616, BAZ1B, HLTF, PHF20L1, HEATR1, RB1CC1, PHLPP2, ZNF12, ALMS1,
ZDHHC2, RP11-849F2.7, PGGT1B, GSK3B, FANCM, MYO5A, SNX25, ZNF780B, USP25, FASTKD5, CDK12, ZNF568, TMEM192, ZSCAN30, PDS5A, TP53BP1, PRTG, MATR3, SLC39A6, GOLPH3L, ZNF100, PTCD2, SELENOI, MORC3, TIAM2,
LEO1, VIRMA, FRS2, POLR2B, ZNF24, ZFP91, TCEANC2, ZNF407, SRP72, CEP290, PHIP, ZNF708, ZNF813, RFC1, SMC6, ZNF252P, ANKIB1, WAPL, MFN1, MRPL30, ZNF701, ZNF782, ZNF551, SNRNP48, ZNF546,
DCTN5, DOP1A, GTF2E1, MED13, CLCN3, NUP153, ZNF826P, RP11-313J2.1, ZFP30, PUS7L, PHAX, CSPG4P12, ZNF233, CHD8, BRD10, WDR12, ZNF507, FAM149B1, RPP14, LRRC58, RBM27, ZNF726, OLA1, PIGN, ZNF91,
RBM12B, GMEB1, RP11-287J9.1, ZFR, NAPG, ZNF320, RALGAPB, VEZT, ZNF594, SMU1, SUDS3, SENP2, GOLGA4, HACD3, AKAP9, ARMCX5, ZDHHC23, DDX18, ZNF256, JMJD1C, ZNF124, ZMYND8, PCDHGA7, MTMR9, TBC1D23,
GLYATL1B, DDX52, ZNF670-ZNF695, KCNRG, GCC2, SUV39H2, YME1L1, ZKSCAN1, G2E3, EFCAB11, TTC21B, ZNF749, PHF3, ZNF621, ZNF418, EIF4B, IWS1, KRABD5, ZNF492, QTRT2, ZNF660, KDM5A, GTF2H2C, AC003989.4, PHF14,
CHD7, SP3, DBT, MEX3A, MMAA, ZNF8, HNRNPA1P14, TAS2R3, DCAF10, WDR35, SMARCAD1, THRAP3, CAPRIN1, RALGAPA1, HNRNPA1P2, EFL1, TOP2B, USP9Y, DIAPH2, ETAA1, PCNX4, KLHL8, ZNF69, ZNF134, ZNF780A,
ZNF493, AC003989.3, PCDHGA8, BAG5, CHM, TRMT5, SRBD1, ZSCAN23, GTF2A1, SAMD15, TMEM184C, NEMF, MSH3, SRP9P1, PRORP, PPAT, ZNF608, TTC3, UBXN7, OMA1, DCAF16, TMEM182, AGPAT5, CDYL, LARP1B
